Organism: Candida albicans SC5314
Source: Gene Ontology annotations
Aspect: biological process
Evidence codes: IMP mutant phenotype

Genes annotated directly (3):
- CMP1 (calcineurin catalytic subunit A): acts upstream of or within, IMP PMID:23028789
- CRZ1 (DNA-binding transcription factor): acts upstream of or within, IMP PMID:23028789
- HSP90 (Hsp90 family chaperone): acts upstream of or within, IMP PMID:23028789

Further genes annotated to more specific terms (8):
- AIF1
- CAALFM_C208100WA (uncharacterized protein)
- CAALFM_C403190WA (uncharacterized protein)
- CPD2
- CYR1 (adenylate cyclase)
- NMA111 (Nma111p)
- RAS1 (Ras family GTPase)
- YBH3

GO term: regulation of apoptotic process
Any process that modulates the occurrence or rate of cell death by apoptotic process.
Identifier: GO:0042981
Parent terms: is a regulation of programmed cell death
Regulates: regulates apoptotic process
Child terms with annotated genes: positive regulation of apoptotic process (8)
